Organism: Canis lupus familiaris
Source: Gene Ontology annotations
Aspect: biological process
Evidence codes: IBA biological aspect of ancestor; IEA electronic annotation

Genes annotated directly (4):
- GDNF (glial cell derived neurotrophic factor): involved in, IBA; IEA
- LOC119864770 (neurturin): involved in, IBA
- NRTN (neurturin): involved in, IBA; IEA
- PSPN (persephin): involved in, IBA; IEA

Genes annotated directly: involved in, IEA (5):
GFRA2, SULF1, GFRA1, GFRA4, SULF2

Further genes annotated to more specific terms (2):
GDF15, GFRAL

GO term: glial cell-derived neurotrophic factor receptor signaling pathway
The series of molecular signals initiated by a ligand binding to a glial cell-derived neurotrophic factor receptor.
Identifier: GO:0035860
Synonyms: GDNF receptor signaling pathway; glial cell derived neurotrophic factor receptor signaling pathway; glial cell line-derived neurotrophic factor receptor signalling pathway; glial cell-derived neurotrophic factor receptor signalling pathway
Parent terms: is a cell surface receptor protein tyrosine kinase signaling pathway
Child terms with annotated genes: GDF15-GFRAL signaling pathway (2)
